# AS-252424

Organism: Homo sapiens
Source: KEA3, KinomeScan library
Content: kinases bound by a drug in KINOMEscan assays

Kinases bound (41):
DAPK1, AAK1, RPS6KA5, DAPK2, TAOK1, EGFR, MLCK, MAPK15, TYK2, PIK3CG, ACVR2B, MAPK10, CSNK2A2, HIPK1, BMPR2, CHUK, CIT, CDK7, PIM3, PIM2, TGFBR2, MYLK4, PIK3CD, ERBB4, RPS6KA4,
CSNK2A1, TEK, RIPK2, CLK2, PIK3C2B, CLK4, STK17A, STK17B, BRAF, DAPK3, RPS6KA1, TIE1, PIM1, GAK, RPS6KA6, PIK3CA
